Ctenomys maulinus: curated Gene Ontology annotations
Source: UniProt-GOA
Evidence codes: ISS sequence or structural similarity

mitochondrial inner membrane (cellular component, GO:0005743)
- MT-CYB (Cytochrome b): located in, ISS
